GO term: T cell anergy
Species: Rattus norvegicus
Database: Gene Ontology annotations
Description: Any process contributing to anergy in T cells, a state of functional inactivation which is part of T cell tolerance induction.
Identifier: GO:0002870
Synonyms: T lymphocyte anergy; T-cell anergy; T-lymphocyte anergy
Parent terms: is a lymphocyte anergy; is a T cell tolerance induction
Aspect: biological process
Evidence codes: ISO sequence orthology

Genes annotated directly (1):
- Cdr2 (cerebellar degeneration-related protein 2): acts upstream of or within, ISO
